Organism: Escherichia coli K-12 MG1655
Source: iModulonDB, dataset precise815
Method: independent component analysis of an RNA expression compendium
Expression variance explained: 0.08%

Member genes:
- icdC (b4519): protein IcdC [Energy production and conversion]
- ypjJ (b4548): CP4-57 prophage; DUF987 domain-containing protein YpjJ [Function unknown]

iModulon: SG_icdC iModulon
Category: Unknown
